Organism: Canis lupus familiaris
Source: Gene Ontology annotations
Aspect: biological process
Evidence codes: IEA electronic annotation

Genes annotated directly (3):
- LTF (lactotransferrin): involved in, IEA
- IL36RN (interleukin 36 receptor antagonist): involved in, IEA
- RARRES2 (retinoic acid receptor responder 2): involved in, IEA

GO term: antifungal humoral response
An immune response against a fungus mediated through a body fluid. An example of this process is the antifungal humoral response in Drosophila melanogaster.
Identifier: GO:0019732
Parent terms: is a antimicrobial humoral response; is a defense response to fungus
